Aspergillus stellatus: curated Gene Ontology annotations
Source: UniProt-GOA
Evidence codes: EXP inferred from experiment

geranylfarnesyl diphosphate synthase activity (molecular function, GO:0044687)
- EvAS (Astellifadiene synthase): enables, EXP PMID:27038368
- oblA (Ophiobolin F synthase oblA): enables, EXP PMID:27116000
- EvVS (Variediene synthase): enables, EXP PMID:26546087

geranylgeranyl diphosphate synthase activity (molecular function, GO:0004311)
- EvQS (Quiannulatene synthase): enables, EXP PMID:27447198
- EvAS: enables, EXP PMID:27038368
- oblA: enables, EXP PMID:27116000
- EvVS: enables, EXP PMID:26546087
